Organism: Homo sapiens
Source: Harmonizome dataset NURSA Protein Complexes
Set type: protein complex
Association: protein-protein complex associations by identification of protein in complex recovered using IP-MS
Measurement: protein complex by immuno-precipitation followed by mass spectrometry

Genes (73):
- ACTG1 (actin gamma 1)
- ACTG2 (actin gamma 2, smooth muscle)
- AJUBA (ajuba LIM protein)
- ALDOA (aldolase, fructose-bisphosphate A)
- C4B (complement C4B (Chido/Rodgers blood group))
- CCT8 (chaperonin containing TCP1 subunit 8)
- CLK2 (CDC like kinase 2)
- CLTC (clathrin heavy chain)
- CLTCL1 (clathrin heavy chain like 1)
- CPD (carboxypeptidase D)
- CSRP3 (cysteine and glycine rich protein 3)
- DCD (dermcidin)
- DDB1 (damage specific DNA binding protein 1)
- DLG5 (discs large MAGUK scaffold protein 5)
- EEF1A1 (eukaryotic translation elongation factor 1 alpha 1)
- EEF1A2 (eukaryotic translation elongation factor 1 alpha 2)
- EEF1D (eukaryotic translation elongation factor 1 delta)
- EEF1E1 (eukaryotic translation elongation factor 1 epsilon 1)
- EIF4A2 (eukaryotic translation initiation factor 4A2)
- ELOC (elongin C)
- EPRS1 (glutamyl-prolyl-tRNA synthetase 1)
- GALNT10 (polypeptide N-acetylgalactosaminyltransferase 10)
- GAPDH (glyceraldehyde-3-phosphate dehydrogenase)
- GDF11 (growth differentiation factor 11)
- HNRNPA1 (heterogeneous nuclear ribonucleoprotein A1)
- HNRNPK (heterogeneous nuclear ribonucleoprotein K)
- HNRNPU (heterogeneous nuclear ribonucleoprotein U)
- HOXB3 (homeobox B3)
- HSP90AA1 (heat shock protein 90 alpha family class A member 1)
- HSP90AB1 (heat shock protein 90 alpha family class B member 1)
- HSPA1B (heat shock protein family A (Hsp70) member 1B)
- HSPA1L (heat shock protein family A (Hsp70) member 1 like)
- HSPA2 (heat shock protein family A (Hsp70) member 2)
- HSPA5 (heat shock protein family A (Hsp70) member 5)
- HSPA6 (heat shock protein family A (Hsp70) member 6)
- HSPA8 (heat shock protein family A (Hsp70) member 8)
- HSPB1 (heat shock protein family B (small) member 1)
- JAKMIP2 (janus kinase and microtubule interacting protein 2)
- KARS1 (lysyl-tRNA synthetase 1)
- KIF14 (kinesin family member 14)
- LGALS3 (galectin 3)
- LIMD1 (LIM domain containing 1)
- MAP4K4 (mitogen-activated protein kinase kinase kinase kinase 4)
- MPZL1 (myelin protein zero like 1)
- MYH9 (myosin heavy chain 9)
- NAA16 (N-alpha-acetyltransferase 16, NatA auxiliary subunit)
- NDRG1 (N-myc downstream regulated 1)
- PCBP1 (poly(rC) binding protein 1)
- PCBP3 (poly(rC) binding protein 3)
- PCMTD1 (protein-L-isoaspartate (D-aspartate) O-methyltransferase domain containing 1)
- PFN1 (profilin 1)
- PRDX1 (peroxiredoxin 1)
- PRDX6 (peroxiredoxin 6)
- RAB7A (RAB7A, member RAS oncogene family)
- RBM22 (RNA binding motif protein 22)
- RIPK3 (receptor interacting serine/threonine kinase 3)
- SEC16A (SEC16 homolog A, endoplasmic reticulum export factor)
- TCP1 (t-complex 1)
- TFG (trafficking from ER to golgi regulator)
- TIAL1 (TIA1 cytotoxic granule associated RNA binding protein like 1)
- TRAF7 (TNF receptor associated factor 7)
- TRIP6 (thyroid hormone receptor interactor 6)
- TUBA1C (tubulin alpha 1c)
- TUBA3E (tubulin alpha 3e)
- TUBA4A (tubulin alpha 4a)
- TUBB (tubulin beta class I)
- TUBB2A (tubulin beta 2A class IIa)
- TUBB4B (tubulin beta 4B class IVb)
- TUBB6 (tubulin beta 6 class V)
- TXNRD1 (thioredoxin reductase 1)
- UBA52 (ubiquitin A-52 residue ribosomal protein fusion product 1)
- UNC13A (unc-13 homolog A)
- VIM (vimentin)

Gene set: BL453 (TRIP6)
